Cytokine storm
Homo sapiens, Human Phenotype Ontology gene annotations

Excessive or uncontrolled release of proinflammatory cytokines.

Identifier: HP:0033041
Synonyms: Hypercytokinemia
Parent terms: is a Abnormality of cytokine secretion

Genes with this phenotype in their diseases (1):
- OAS2 (2'-5'-oligoadenylate synthetase 2): autoimmune interstitial lung, joint, and kidney disease (OMIM:621409, 1/1)
